Organism: Sus scrofa
Source: Gene Ontology annotations
Aspect: molecular function
Evidence codes: IEA electronic annotation

Genes annotated directly (1):
- DHRS4 (dehydrogenase/reductase 4): enables, IEA

GO term: 3-alpha-hydroxysteroid 3-dehydrogenase [NAD(P)+] activity
Catalysis of the reaction: a 3alpha-hydroxysteroid + NAD(P)+ = a 3-oxosteroid + NAD(P)H + H+.
Identifier: GO:0140169
Parent terms: is a steroid dehydrogenase activity, acting on the CH-OH group of donors, NAD or NADP as acceptor
